# phosphatidylcholine binding

Organism: Arabidopsis thaliana
Source: Gene Ontology annotations
Aspect: molecular function
Evidence codes: IBA biological aspect of ancestor; IDA direct assay

Binding to a phosphatidylcholine, a glycophospholipid in which a phosphatidyl group is esterified to the hydroxyl group of choline.

Genes annotated directly (5):
- ACBP6 (acyl-CoA-binding protein 6): enables, IDA PMID:18621979
- CCT1 (phosphorylcholine cytidylyltransferase): enables, IBA
- CCT2 (phosphorylcholine cytidylyltransferase2): enables, IBA
- ERD10 (Dehydrin family protein): enables, IDA PMID:18359842
- ERD14 (Dehydrin family protein): enables, IDA PMID:18359842

Identifier: GO:0031210
Parent terms: is a phospholipid binding; is a cation binding; is a quaternary ammonium group binding
